Organism: Homo sapiens
Source: miEAA, NPInter precursor

microRNAs (3):
hsa-mir-196a-2 hsa-mir-411 hsa-mir-222

microRNA set: TCERG1
